Organism: Homo sapiens
Source: DisGeNET, all sources
Class: Disease or Syndrome

Score 0.3 or more (1):
- FGFR1 (fibroblast growth factor receptor 1)

Score below 0.1, mostly text-mined (16):
- PDGFRA (platelet derived growth factor receptor alpha)
- ZMYM2 (zinc finger MYM-type containing 2)
- FIP1L1 (factor interacting with PAPOLA and CPSF1)
- BCR (BCR activator of RhoGEF and GTPase)
- DNMT1 (DNA methyltransferase 1)
- JAK2 (Janus kinase 2)
- MYB (MYB proto-oncogene, transcription factor)
- MYC (MYC proto-oncogene, bHLH transcription factor)
- PDGFRB (platelet derived growth factor receptor beta)
- PTPN11 (protein tyrosine phosphatase non-receptor type 11)
- RAC1 (Rac family small GTPase 1)
- STAT5A (signal transducer and activator of transcription 5A)
- STAT5B (signal transducer and activator of transcription 5B)
- MIR150 (microRNA 150)
- MIR17HG (miR-17-92a-1 cluster host gene)
- MIR339 (microRNA 339)

Disease: CHROMOSOME 8p11 MYELOPROLIFERATIVE SYNDROME
UMLS: C3150773
